tRNA queuosine(34) biosynthetic process from salvaged queuine
Homo sapiens, Gene Ontology annotations

The chemical reactions and pathways resulting in the formation of tRNA queuosine(34) by salvaging available queuine.

Identifier: GO:0160255
Parent terms: is a tRNA queuosine(34) biosynthetic process
Aspect: biological process
Evidence codes: IDA direct assay

Genes annotated directly (1):
- SLC35F2 (solute carrier family 35 member F2): involved in, IDA PMID:40526720
